Gene list: DNA nuclease activity
Species: Homo sapiens
Database: Harmonizome dataset GO Molecular Function Annotations 2025
Link: http://amigo.geneontology.org/amigo/term/GO:0004536
Set type: molecular function
Association: gene-molecular function associations from curated gene annotations
Measurement: association by literature curation

Genes (19):
DNASE1L3 ANKLE1 ERCC5 MBD4 AEN BIVM MRE11 ZRANB3 RPS3 DFFB DNASE1L2 APEX1 ERCC4 N4BP2 DNASE1L1 MAP1S ENDOG APLF NME1
